Curated Gene Ontology annotations of one organism
Evidence codes: ISS sequence or structural similarity

mitochondrial inner membrane (cellular component, GO:0005743)
- MT-CYB (Cytochrome b): located in, ISS

Organism: Phenacomys intermedius
